Organism: Homo sapiens
Source: miEAA, HMDD precursor

microRNAs (2):
- hsa-mir-203a
- hsa-mir-221

microRNA set: Essential Thrombocythemia
